Gene list: GOBP_RESPONSE_TO_L_GLUTAMATE
Species: Homo sapiens
Database: MSigDB 2026.2.Hs, GO biological process
Description: response to L-glutamate
Exact source: GO:1902065

Members (17):
- TMBIM6 (transmembrane BAX inhibitor motif containing 6)
- BAIAP2 (BAR/IMD domain containing adaptor protein 2)
- CREB1 (cAMP responsive element binding protein 1)
- GRIN2D (glutamate ionotropic receptor NMDA type subunit 2D)
- TNF (tumor necrosis factor)
- AIFM1 (apoptosis inducing factor mitochondria associated 1)
- PCNA (proliferating cell nuclear antigen)
- HCN1 (hyperpolarization activated cyclic nucleotide gated potassium channel 1)
- GRIA1 (glutamate ionotropic receptor AMPA type subunit 1)
- HPCA (hippocalcin)
- KCNB1 (potassium voltage-gated channel subfamily B member 1)
- FYN (FYN proto-oncogene, Src family tyrosine kinase)
- TUBA1A (tubulin alpha 1a)
- PRKN (parkin RBR E3 ubiquitin protein ligase)
- GHSR (growth hormone secretagogue receptor)
- AMIGO1 (adhesion molecule with Ig like domain 1)
- BCL11A (BCL11 transcription factor A)
